GO term: sister chromatid segregation
Species: Xenopus tropicalis
Database: Gene Ontology annotations
Description: The cell cycle process in which sister chromatids are organized and then physically separated and apportioned to two or more sets.
Identifier: GO:0000819
Parent terms: is a chromosome organization; is a nuclear chromosome segregation
Child terms with annotated genes: mitotic sister chromatid segregation (58); sister chromatid biorientation (1)
Aspect: biological process
Evidence codes: IBA biological aspect of ancestor

Genes annotated directly (2):
- top2b (DNA topoisomerase II beta): involved in, IBA
- top2a (DNA topoisomerase II alpha): involved in, IBA

Further genes annotated to more specific terms (58):
abraxas1, abraxas2, akap8, akap8l, ankrd53, arhgef10, aurkb, bccip, ccnb1, ccnb1.2, cdca8, cdca9, cenpc, cenpi, cenpk, champ1, clasp1, cul3, eml4, kif11, kif20b, kif23, kif3b, klhl22, knstrn,
kntc1, mad1l1, map10, map9, mapre1, mis12, mzt1, ncapd2, ncapd3, ncapg, ncapg2, ncaph, ncaph2, ndc80, nsl1, nusap1, phf13, prc1, prc1.2, racgap1, racgap1.2, ran, seh1l, ska1, ska3,
smc4, spdl1, spice1, tex14, TGas113e22.1, tpx2, tubg1, znf207
